Cell type: Memory T cell, Intestine
Species: Mus musculus
Database: CellMarker 2.0
Cell Ontology: CL:0000813
Papers: A defined commensal consortium elicits CD8 T cells and anti-cancer immunity. Nature 2019 (PMID 30675064)
Tissue: Intestine
Condition: normal

Marker genes (1):
- Itgae (integrin alpha E, epithelial-associated): reported as CD103; experiment (PMID 30675064)
